# GTSE1

Organism: Homo sapiens
Source: Harmonizome dataset Pathway Commons Protein-Protein Interactions
Set type: interacting protein
Association: protein-protein associations from low-throughput or high-throughput protein-protein interaction data
Measurement: association by data aggregation

G-2 and S-phase expressed 1. The protein encoded by this gene is only expressed in the S and G2 phases of the cell cycle, where it colocalizes with cytoplasmic tubulin and microtubules. In response to DNA damage, the encoded protein accumulates in the nucleus and binds the tumor suppressor protein p53, shuttling it out of the nucleus and repressing its ability to induce apoptosis. [provided by RefSeq, Jul 2008] (NCBI Entrez Gene Database, 51512)

Genes (224):
RPS14, SEPTIN9, ZNF24, TFCP2, SKA3, PKN2, RBFOX2, SSBP1, CDC23, RAN, SEC24B, RPL38, LDHB, DNAJC9, MZT2B, SNRPE, POLR2E, HMMR, ACTR1A, MSX1, ALYREF, BARD1, MKI67, CDC27, YIPF1,
NACA, GFAP, SRP19, NET1, C1orf35, RCBTB1, TCEAL2, TCEAL1, TP53, TRIM33, MYH10, SMARCB1, RPS7, CTPS1, HOXB9, COX5B, TUBG1, LSM2, TCEAL4, LENG1, PRPF19, MYL12A, PLK1, FBXO45, SPRYD3,
BCL7C, CFL1, MYL6, TOPBP1, RPRD1A, BUB3, CNOT12, MSANTD4, H1-3, VAT1, RPS28, MED8, SACK1D, XPO1, TIA1, RAB8B, PDCD6, POLR1A, PRC1, HNRNPD, RPL11, CAD, IPO5, RPL35A, EIF4B,
KIAA0930, ANXA2, XIAP, RNPC3, TRIP12, POLR2A, SEC61A1, HSP90AA1, SUMO2, CEP55, IVNS1ABP, NUP153, TRIP11, SIPA1L1, MAZ, OSBPL10, GIPC1, PLS3, CHAF1A, XPO5, TF, TIMM44, GCN1, RER1, HOXC8,
THOC2, FIS1, RPL30, SMARCA5, OTUD1, POLR1B, GIGYF2, UPF1, TNPO2, PGAM5, DNAJA2, ANAPC10, CUL2, HIKESHI, PRMT1, FLYWCH1, FARSA, GATAD2A, RPS27, BCAS2, CPSF6, KEAP1, YKT6, GSTP1, ARCN1,
GNL3L, HOXC9, RPS4X, KCTD6, CDK2, CSE1L, ESS2, RAC3, USP4, SH3KBP1, OSBPL9, MYO6, RAB23, COL1A1, AMOT, PDCD7, BACH1, HEY1, MARK2, RPS11, ASF1A, MARCKS, CDC25C, NEFM, RABAC1,
SEC16A, DES, PTBP3, ARL8B, FIP1L1, ATAD3B, SNX3, AP3B1, TXN, SRI, BET1, TARDBP, ZMAT5, HMGB1, USP11, KLF16, SF3B5, UBC, TMPO, SNRNP35, MYCBP2, TNRC6C, CLASP1, TUBA1A, SSRP1,
CAMSAP3, CCNB1, RAB1A, NUP155, IER3IP1, CDC42, MAP7D2, ZNF768, NRF1, RBM39, ASH2L, DYNLL2, POLR1C, RPS19BP1, NCOR1, SNRPA, TUBB, WDR41, SSX2IP, SERPINE1, DAZAP1, PRPF31, MRE11, RAB10, TERF2,
ABL1, CS, RPS10, HOXA9, ARL1, UPF2, SNAP29, LSM14A, HNRNPA1, MPHOSPH9, NUP50, WDR48, RAE1, USP7, MED30, TAF15, CCDC59, RAD50, COA5, TMED10, TNPO1, CELF2, TUBA1C, PPIL1

Link: http://www.ncbi.nlm.nih.gov/gene/51512
